Organism: Homo sapiens
Source: miEAA, GO Annotations indirect mature

microRNAs (42):
- hsa-miR-25-3p
- hsa-miR-30e-5p
- hsa-miR-19b-1-5p
- hsa-miR-30d-5p
- hsa-miR-550a-3p
- hsa-miR-7703
- hsa-miR-2052
- hsa-miR-124-3p
- hsa-miR-561-3p
- hsa-miR-548av-3p
- hsa-miR-766-3p
- hsa-miR-30b-5p
- hsa-miR-8061
- hsa-miR-31-5p
- hsa-miR-24-3p
- hsa-miR-32-5p
- hsa-miR-200c-5p
- hsa-miR-548c-3p
- hsa-miR-8081
- hsa-miR-361-5p
- hsa-miR-506-3p
- hsa-miR-367-3p
- hsa-miR-4724-5p
- hsa-miR-3910
- hsa-miR-3714
- hsa-miR-548g-3p
- hsa-miR-4760-5p
- hsa-miR-507
- hsa-miR-221-3p
- hsa-miR-30c-5p
- hsa-miR-137-3p
- hsa-miR-19a-5p
- hsa-miR-100-3p
- hsa-miR-19b-2-5p
- hsa-miR-4325
- hsa-let-7f-5p
- hsa-miR-92b-3p
- hsa-miR-6500-3p
- hsa-miR-557
- hsa-miR-30a-5p
- hsa-miR-92a-3p
- hsa-miR-363-3p

microRNA set: transcription factor TFIIE complex (GO:0005673)
